Gene set: peptidyl-prolyl cis-trans isomerase activity (GO:0003755)
Species: Caenorhabditis elegans
Database: WormEnrichr library GO Molecular Function AutoRIF
Set type: genes linked to the term through PubMed papers that mention both

Genes (14):
- hsp-90 (Heat shock protein 90)
- cyn-4 (Peptidyl-prolyl cis-trans isomerase 4)
- pinn-4 (Peptidyl-prolyl cis-trans isomerase)
- fkb-3 (peptidylprolyl isomerase)
- cyn-6 (Peptidyl-prolyl cis-trans isomerase 6)
- cyn-1 (Peptidyl-prolyl cis-trans isomerase 1)
- fkb-4 (peptidylprolyl isomerase)
- fkb-6 (peptidylprolyl isomerase)
- cyn-3 (Peptidyl-prolyl cis-trans isomerase 3)
- cyn-9 (Peptidyl-prolyl cis-trans isomerase 9)
- itr-1 (Inositol 1,4,5-trisphosphate receptor itr-1)
- fkb-5 (peptidylprolyl isomerase)
- let-60 (Ras protein let-60)
- pinn-1 (Peptidyl-prolyl cis-trans isomerase)
